Organism: Mus musculus
Source: Alliance of Genome Resources disease annotations
Evidence codes: IEA electronic annotation

Associated genes (1):
- Slc10a1 (solute carrier family 10 (sodium/bile acid cotransporter family), member 1): implicated via orthology, IEA based on SLC10A1 (Hsa)

Disease: familial hypercholanemia 2
A steroid inherited metabolic disorder characterized by persistently increased plasma levels of conjugated bile salts apparent from infancy that has material basis in homozygous or compound heterozygous mutation in the SLC10A1 gene on chromosome 14q24.
Identifier: DOID:0061182
Synonyms: FHCA2; NTCP deficiency; SLC10A1-RELATED CONDITION
Parent terms: is a autosomal recessive disease; is a Familial Hypercholanemia
